# Interstitial cell, Fetal kidney

Organism: Homo sapiens
Source: CellMarker 2.0
Tissue: Fetal kidney
Condition: normal

Marker genes (9):
- NUPR1 (nuclear protein 1, transcriptional regulator): experiment (PMID 30789893)
- PRSS23 (serine protease 23): experiment (PMID 30789893)
- RPS12 (ribosomal protein S12): experiment (PMID 30789893)
- MOXD1 (monooxygenase DBH like 1): experiment (PMID 30789893)
- FGF7 (fibroblast growth factor 7): experiment (PMID 30789893)
- TAGLN (transgelin): experiment (PMID 30789893)
- SULT1E1 (sulfotransferase family 1E member 1): experiment (PMID 30789893)
- PDGFRA (platelet derived growth factor receptor alpha): experiment (PMID 30789893)
- SFRP1 (secreted frizzled related protein 1): experiment (PMID 30789893)

Cell Ontology: CL:0000178
Papers: Single-cell transcriptomics reveals gene expression dynamics of human fetal kidney development. PLoS biology 2019 (PMID 30789893)
